Elevated hemoglobin A1c
Homo sapiens, DisGeNET, all sources

UMLS: C4073162
Class: Finding

Score 0.1 to 0.3 (14):
- BLK (BLK proto-oncogene, Src family tyrosine kinase)
- CEL (carboxyl ester lipase)
- GCK (glucokinase)
- HNF4A (hepatocyte nuclear factor 4 alpha)
- INS (insulin)
- PDX1 (pancreatic and duodenal homeobox 1)
- KCNJ11 (potassium inwardly rectifying channel subfamily J member 11)
- NEUROD1 (neuronal differentiation 1)
- PAX4 (paired box 4)
- ABCC8 (ATP binding cassette subfamily C member 8)
- HNF1A (HNF1 homeobox A)
- KLF11 (KLF transcription factor 11)
- APPL1 (adaptor protein, phosphotyrosine interacting with PH domain and leucine zipper 1)
- NSMCE2 (NSE2 SUMO ligase component of SMC5/6 complex)
